nephrotic syndrome type 15
Caenorhabditis elegans, Alliance of Genome Resources disease annotations

A familial nephrotic syndrome that has material basis in homozygous or compound heterozygous mutation in the MAGI2 gene on chromosome 7q21.

Identifier: DOID:0080271
Synonyms: MAGI2-RELATED CONDITION; nephrotic syndrome 15; NPHS15
Parent terms: is a autosomal recessive disease; is a familial nephrotic syndrome
Evidence codes: IEA electronic annotation

Associated genes (1):
- magi-1 (Guanylate kinase;Membrane-associated guanylate kinase, WW and PDZ domain-containing protein 2;PDZ domain-containing protein): implicated via orthology, IEA based on MAGI2 (Hsa)
